mitotic metaphase chromosome alignment
Bos taurus, Gene Ontology annotations

A chromosome localization process whereby chromosomes are positioned in a specific order and orientation at the metaphase plate (spindle equator), during mitotic chromosome segregation. This alignment ensures that each daughter cell will receive the correct number of chromosomes during cell division.

Identifier: GO:0007080
Parent terms: is a metaphase chromosome alignment; is a mitotic cell cycle process; part of mitotic sister chromatid segregation
Child terms with annotated genes: attachment of mitotic spindle microtubules to kinetochore (12); microtubule plus-end directed mitotic chromosome migration (1); repair of mitotic kinetochore microtubule attachment defect (2)
Aspect: biological process
Evidence codes: IBA biological aspect of ancestor; IEA electronic annotation; ISS sequence or structural similarity

Genes annotated directly (5):
- SPDL1 (spindle apparatus coiled-coil protein 1): involved in, IBA; IEA; ISS
- ANKRD53 (ankyrin repeat domain 53): involved in, IBA; IEA
- RRS1 (ribosome biogenesis regulator 1 homolog): involved in, IEA; ISS
- NUDC (nuclear distribution C, dynein complex regulator): involved in, IEA; ISS
- PSRC1 (proline and serine rich coiled-coil 1): involved in, ISS; IBA

Genes annotated directly: involved in, IBA (11):
A0A3Q1LMR9, A0A3Q1M588, CCNB1, CENPA, H3-3A, H3-3D, H3-4, H3-5, LOC132345077, LOC613345, LOC781224

Genes annotated directly: involved in, IEA (19):
- CENPE (centromere protein E)
- CHMP1B (charged multivesicular body protein 1B)
- CHMP3 (charged multivesicular body protein 3)
- CHMP4A (charged multivesicular body protein 4A)
- CHMP4C (charged multivesicular body protein 4C)
- CHMP5 (charged multivesicular body protein 5)
- CHMP6 (charged multivesicular body protein 6)
- CUL3 (cullin 3)
- EML3 (EMAP like 3)
- EML4 (EMAP like 4)
- KIF14 (kinesin family member 14)
- KIF18A (kinesin family member 18A)
- KIF2C (kinesin family member 2C)
- KIFC1 (kinesin family member C1)
- KPNB1 (karyopherin subunit beta 1)
- NUP62 (nucleoporin 62)
- VPS4A (vacuolar protein sorting 4 homolog A)
- VPS4B (vacuolar protein sorting 4 homolog B)
- ZW10 (zw10 kinetochore protein)

Genes annotated directly: involved in, ISS (5):
SEH1L, KIF22, SKA2, SKA1, SKA3

Further genes annotated to more specific terms (7):
TTK, AURKB, MAPRE1, NDC80, CHAMP1, MIS12, CDT1
